Lymphoma large b-cell diffuse
Homo sapiens, miEAA, MNDR precursor

microRNAs (396):
hsa-let-7g, hsa-let-7i, hsa-mir-100, hsa-mir-106b, hsa-mir-107, hsa-mir-10b, hsa-mir-1179, hsa-mir-1180, hsa-mir-1181, hsa-mir-1183, hsa-mir-1202, hsa-mir-1207, hsa-mir-122, hsa-mir-1224, hsa-mir-1227, hsa-mir-1228, hsa-mir-1229, hsa-mir-1231, hsa-mir-1234, hsa-mir-1236, hsa-mir-1245a, hsa-mir-1245b, hsa-mir-1246, hsa-mir-1247, hsa-mir-1249,
hsa-mir-1256, hsa-mir-1258, hsa-mir-125a, hsa-mir-126, hsa-mir-1260a, hsa-mir-1266, hsa-mir-127, hsa-mir-1271, hsa-mir-1273c, hsa-mir-1275, hsa-mir-1286, hsa-mir-1287, hsa-mir-129-1, hsa-mir-129-2, hsa-mir-1290, hsa-mir-1293, hsa-mir-1296, hsa-mir-1297, hsa-mir-1299, hsa-mir-1301, hsa-mir-1303, hsa-mir-1305, hsa-mir-130a, hsa-mir-130b, hsa-mir-132,
hsa-mir-1322, hsa-mir-1323, hsa-mir-134, hsa-mir-136, hsa-mir-137, hsa-mir-140, hsa-mir-141, hsa-mir-142, hsa-mir-144, hsa-mir-1469, hsa-mir-146b, hsa-mir-1471, hsa-mir-147a, hsa-mir-147b, hsa-mir-148a, hsa-mir-148b, hsa-mir-151a, hsa-mir-151b, hsa-mir-152, hsa-mir-154, hsa-mir-155, hsa-mir-15a, hsa-mir-15b, hsa-mir-17, hsa-mir-181a-2,
hsa-mir-181c, hsa-mir-181d, hsa-mir-182, hsa-mir-1827, hsa-mir-183, hsa-mir-184, hsa-mir-185, hsa-mir-186, hsa-mir-187, hsa-mir-188, hsa-mir-18a, hsa-mir-18b, hsa-mir-1909, hsa-mir-190a, hsa-mir-190b, hsa-mir-191, hsa-mir-1915, hsa-mir-192, hsa-mir-193a, hsa-mir-193b, hsa-mir-195, hsa-mir-196b, hsa-mir-197, hsa-mir-198, hsa-mir-199b,
hsa-mir-19a, hsa-mir-19b-1, hsa-mir-200a, hsa-mir-200b, hsa-mir-202, hsa-mir-204, hsa-mir-205, hsa-mir-206, hsa-mir-208a, hsa-mir-208b, hsa-mir-20a, hsa-mir-20b, hsa-mir-21, hsa-mir-211, hsa-mir-2110, hsa-mir-212, hsa-mir-215, hsa-mir-216a, hsa-mir-216b, hsa-mir-217, hsa-mir-22, hsa-mir-222, hsa-mir-223, hsa-mir-224, hsa-mir-2355,
hsa-mir-23a, hsa-mir-23b, hsa-mir-25, hsa-mir-26b, hsa-mir-27a, hsa-mir-27b, hsa-mir-28, hsa-mir-2861, hsa-mir-296, hsa-mir-297, hsa-mir-298, hsa-mir-299, hsa-mir-29a, hsa-mir-29c, hsa-mir-300, hsa-mir-301a, hsa-mir-301b, hsa-mir-302a, hsa-mir-302b, hsa-mir-302c, hsa-mir-302d, hsa-mir-302e, hsa-mir-302f, hsa-mir-30a, hsa-mir-30b,
hsa-mir-30d, hsa-mir-30e, hsa-mir-3148, hsa-mir-3151, hsa-mir-3163, hsa-mir-3186, hsa-mir-3196, hsa-mir-32, hsa-mir-320a, hsa-mir-320e, hsa-mir-323a, hsa-mir-323b, hsa-mir-324, hsa-mir-325, hsa-mir-326, hsa-mir-330, hsa-mir-331, hsa-mir-335, hsa-mir-337, hsa-mir-338, hsa-mir-339, hsa-mir-33a, hsa-mir-33b, hsa-mir-340, hsa-mir-342,
hsa-mir-345, hsa-mir-346, hsa-mir-34a, hsa-mir-34b, hsa-mir-34c, hsa-mir-361, hsa-mir-362, hsa-mir-363, hsa-mir-365a, hsa-mir-365b, hsa-mir-367, hsa-mir-369, hsa-mir-370, hsa-mir-371a, hsa-mir-372, hsa-mir-373, hsa-mir-374a, hsa-mir-374b, hsa-mir-376b, hsa-mir-376c, hsa-mir-377, hsa-mir-378a, hsa-mir-378b, hsa-mir-378c, hsa-mir-378e,
hsa-mir-378f, hsa-mir-378g, hsa-mir-378h, hsa-mir-378i, hsa-mir-379, hsa-mir-381, hsa-mir-382, hsa-mir-383, hsa-mir-384, hsa-mir-3940, hsa-mir-409, hsa-mir-410, hsa-mir-411, hsa-mir-421, hsa-mir-422a, hsa-mir-423, hsa-mir-424, hsa-mir-425, hsa-mir-4257, hsa-mir-429, hsa-mir-4306, hsa-mir-431, hsa-mir-432, hsa-mir-433, hsa-mir-448,
hsa-mir-449a, hsa-mir-449b, hsa-mir-449c, hsa-mir-450b, hsa-mir-451a, hsa-mir-451b, hsa-mir-452, hsa-mir-454, hsa-mir-455, hsa-mir-483, hsa-mir-484, hsa-mir-485, hsa-mir-487a, hsa-mir-487b, hsa-mir-488, hsa-mir-489, hsa-mir-490, hsa-mir-491, hsa-mir-492, hsa-mir-493, hsa-mir-494, hsa-mir-495, hsa-mir-497, hsa-mir-498, hsa-mir-499a,
hsa-mir-499b, hsa-mir-500a, hsa-mir-500b, hsa-mir-501, hsa-mir-502, hsa-mir-503, hsa-mir-504, hsa-mir-505, hsa-mir-506, hsa-mir-507, hsa-mir-508, hsa-mir-510, hsa-mir-511, hsa-mir-513b, hsa-mir-513c, hsa-mir-517a, hsa-mir-517c, hsa-mir-518b, hsa-mir-518c, hsa-mir-518e, hsa-mir-518f, hsa-mir-519b, hsa-mir-519c, hsa-mir-519d, hsa-mir-519e,
hsa-mir-520a, hsa-mir-520b, hsa-mir-520c, hsa-mir-520d, hsa-mir-520e, hsa-mir-520f, hsa-mir-520g, hsa-mir-520h, hsa-mir-522, hsa-mir-523, hsa-mir-524, hsa-mir-525, hsa-mir-526b, hsa-mir-527, hsa-mir-532, hsa-mir-539, hsa-mir-542, hsa-mir-544a, hsa-mir-544b, hsa-mir-545, hsa-mir-548b, hsa-mir-548c, hsa-mir-551a, hsa-mir-552, hsa-mir-557,
hsa-mir-561, hsa-mir-564, hsa-mir-567, hsa-mir-569, hsa-mir-570, hsa-mir-571, hsa-mir-572, hsa-mir-574, hsa-mir-575, hsa-mir-577, hsa-mir-582, hsa-mir-583, hsa-mir-584, hsa-mir-589, hsa-mir-590, hsa-mir-591, hsa-mir-592, hsa-mir-593, hsa-mir-595, hsa-mir-596, hsa-mir-598, hsa-mir-599, hsa-mir-600, hsa-mir-601, hsa-mir-602,
hsa-mir-603, hsa-mir-605, hsa-mir-608, hsa-mir-610, hsa-mir-611, hsa-mir-612, hsa-mir-614, hsa-mir-615, hsa-mir-616, hsa-mir-617, hsa-mir-619, hsa-mir-621, hsa-mir-622, hsa-mir-624, hsa-mir-625, hsa-mir-627, hsa-mir-628, hsa-mir-629, hsa-mir-630, hsa-mir-632, hsa-mir-633, hsa-mir-635, hsa-mir-636, hsa-mir-637, hsa-mir-638,
hsa-mir-640, hsa-mir-641, hsa-mir-642a, hsa-mir-642b, hsa-mir-646, hsa-mir-647, hsa-mir-648, hsa-mir-650, hsa-mir-652, hsa-mir-654, hsa-mir-655, hsa-mir-657, hsa-mir-658, hsa-mir-659, hsa-mir-660, hsa-mir-661, hsa-mir-662, hsa-mir-663a, hsa-mir-663b, hsa-mir-668, hsa-mir-671, hsa-mir-675, hsa-mir-711, hsa-mir-718, hsa-mir-744,
hsa-mir-758, hsa-mir-760, hsa-mir-765, hsa-mir-766, hsa-mir-767, hsa-mir-769, hsa-mir-873, hsa-mir-874, hsa-mir-885, hsa-mir-922, hsa-mir-92a-1, hsa-mir-92b, hsa-mir-93, hsa-mir-933, hsa-mir-935, hsa-mir-938, hsa-mir-942, hsa-mir-944, hsa-mir-96, hsa-mir-98, hsa-mir-99b
